Rotator cuff syndrome
Homo sapiens, DisGeNET, all sources

UMLS: C0263912
Class: Disease or Syndrome

Score 0.1 to 0.3 (2):
SASH1, SAP30BP

Score below 0.1, mostly text-mined (52):
IL1B, TGFB1, COL5A1, FABP4, HIF1A, TNC, MMP1, MMP3, PDGFRA, SLA, VEGFA, SLMAP, ACTB, PARP1, AKT1, AKR1B1, ANGPT2, C4BPA, VPS51, ESRRB, FBN1, FDXR, FKBP4, FLT4, GTF2H4,
HPRT1, IL6, CXCL8, IL15, MT-CO2, NFKB2, NGF, NHS, PDGFRB, PRNP, ROM1, TBP, PRDX2, TGFB3, TGFBR1, TNF, KALRN, PKD2L1, ABCB6, PSIP1, SETD2, GNG13, CARD14, LARGE2, MIR205,
MIR29A, H3P42
